Gene list: SAP130
Species: Homo sapiens
Database: Harmonizome dataset Pathway Commons Protein-Protein Interactions
Description: Sin3A-associated protein, 130kDa. SAP130 is a subunit of the histone deacetylase (see HDAC1; MIM 601241)-dependent SIN3A (MIM 607776) corepressor complex (Fleischer et al., 2003 [PubMed 12724404]).[supplied by OMIM, Mar 2008] (NCBI Entrez Gene Database, 79595)
Link: http://www.ncbi.nlm.nih.gov/gene/79595
Set type: interacting protein
Association: protein-protein associations from low-throughput or high-throughput protein-protein interaction data
Measurement: association by data aggregation

Genes (233):
ZNF335, OGT, H2AC14, MTA3, HMG20B, SMARCE1, SAP30, NR2F1, H2AZ1, ZMYM3, SUMO1, PRKDC, SMARCC2, H2AB1, H2BC12, BTAF1, SNRNP70, DDX3X, RCOR1, H2AX, LPCAT1, MIER3, BRMS1, TERF2, ZBTB7B,
ESD, ZNF592, CDK4, APEX1, H2BC5, PFDN5, KPNA1, ZHX3, HDAC2, WIZ, PRDM16, DNAJA2, BEND3, NFIC, BBX, IDH2, SP3, ZNF827, PFDN6, MDM2, ACADM, CKAP5, KDM1A, CLOCK, TBL1XR1,
CUL4A, HNRNPA1, RBBP7, ARID4B, GTF2I, KPNA2, EHMT1, TERF2IP, H2AC20, ARID1A, ZMYM2, USF2, YEATS2, MIDEAS, H2BC9, GTF2B, GATAD1, INO80E, NFATC2, CHRAC1, RERE, TFCP2, CDKN2A, PPP6R3, H2BC12L,
ING1, HNRNPH1, H2AC7, H2BC15, KPNA3, GSE1, SOX2, EHMT2, ZBTB2, KPNA4, RFC1, RCOR2, SRRM2, UHRF2, IPO5, PWWP2A, SMAD3, RCOR3, RBBP4, ADH5, H2AC6, H2AC4, MBD3, IKZF2, ARID2,
TAF10, CDYL, ARID5B, HDIP1, ZNF687, BRMS1L, CHD3, SMARCB1, TAF3, TNRC18, KDM5A, PKNOX1, BCL11A, MTA2, ZNF217, ZNF512B, PARP2, HMG20A, SUDS3, HMGB3, MYC, TXNDC5, ZNF609, IKZF1, XPO1,
SUPT3H, ZC3HAV1, SP1, ING2, ESRRA, EMD, CSNK2A1, H2BC1, APPL1, ELOB, VRK1, HMGB2, DDX39B, H2BC26, RREB1, H2BC13, SIN3B, ZNF521, MBD2, HDAC1, ZMYND8, PHF21A, H2BC17, CUL2, NFIA,
RARA, HNRNPU, TTLL12, POLE2, LRCH4, GATAD2A, PHF12, RAN, CDK2AP1, PML, MIER1, BRCA1, NR2F2, GATAD2B, H2BC7, MTA1, RAD50, H2BC11, ZNF516, CSN1S1, CTCF, H2BC21, HMGB1, SIN3A, MDC1,
TRMT61A, UBP1, CABIN1, DNTTIP1, H4C6, H2AC19, S100A8, ZBTB7A, H3-3A, THYN1, RB1, MTCL3, MIER2, SAP25, SAP30L, H2BC3, CHD4, ZZZ3, TRERF1, H3C15, NARS1, KAT2A, TFAP4, TAF4, RACK1,
DNAJA1, IFIT1, EMSY, KPNA6, TOPBP1, CSNK2B, HPF1, TFCP2L1, CTBP1, NGEF, ADNP, SINHCAF, ZNF462, TTF2, ARID4A, VBP1, PCNA, H3C2, SUMO2, BCL11B, IFIT3, VHL, NR2F6, PFDN2, CUL1,
ACTL6A, BRD7, WDR5, SF3B1, COPS5, SEH1L, NAV3, H2BC14
